# mannan endo-1,6-alpha-mannosidase activity

Organism: Candida parapsilosis CDC317
Source: Gene Ontology annotations
Aspect: molecular function
Evidence codes: IEA electronic annotation

Catalysis of the random hydrolysis of (1->6)-alpha-D-mannosidic linkages in unbranched (1->6)-mannans.

Genes annotated directly (2):
- DCW1 (putative mannan endo-1,6-alpha-mannosidase): enables, IEA
- DFG5 (putative mannan endo-1,6-alpha-mannosidase): enables, IEA

Identifier: GO:0008496
Synonyms: endo-alpha-D-mannosidase activity
Parent terms: is a alpha-mannosidase activity
